Gene class: Elevated expression in central nervous system macrophage (brain cell type) (part 2 of 2)
Species: Homo sapiens
Database: Human Protein Atlas

Genes, continued:
- LHFPL1: (cell type enhanced, 9.0 nCPM)
- LHFPL2: (cell type enriched, 999.6 nCPM)
- LILRA1: (group enriched, 20.6 nCPM)
- LILRA2: (cell type enriched, 43.1 nCPM)
- LILRA4: (cell type enriched, 9.1 nCPM)
- LILRB1 (leukocyte immunoglobulin like receptor B1): (group enriched, 85.4 nCPM)
- LILRB2: (group enriched, 17.8 nCPM)
- LILRB4: (cell type enriched, 157.6 nCPM)
- LILRB5: (cell type enriched, 10.3 nCPM)
- LIMS1: (cell type enhanced, 516.5 nCPM)
- LIPC: (cell type enhanced, 83.7 nCPM)
- LIPG: (group enriched, 38.0 nCPM)
- LMO1: (group enriched, 27.4 nCPM)
- LOXL3: (cell type enriched, 111.4 nCPM)
- LPAR1: (group enriched, 436.2 nCPM)
- LPAR2: (cell type enhanced, 16.3 nCPM)
- LPAR5: (cell type enriched, 137.1 nCPM)
- LPAR6 (lysophosphatidic acid receptor 6): (cell type enriched, 1088.8 nCPM)
- LPCAT2 (lysophosphatidylcholine acyltransferase 2): (cell type enriched, 962.4 nCPM)
- LPIN2: (cell type enhanced, 422.2 nCPM)
- LPXN: (cell type enhanced, 167.2 nCPM)
- LRMDA: (cell type enhanced, 5604.5 nCPM)
- LRR1 (leucine rich repeat protein 1): (cell type enhanced, 9.8 nCPM)
- LRRC25 (leucine rich repeat containing 25): (group enriched, 14.0 nCPM)
- LRRC69: (cell type enhanced, 81.7 nCPM)
- LRRC74A: (cell type enriched, 14.3 nCPM)
- LRRK1: (cell type enriched, 745.6 nCPM)
- LRTM3: (cell type enhanced, 4.9 nCPM)
- LST1: (group enriched, 169.7 nCPM)
- LTBR: (cell type enhanced, 46.7 nCPM)
- LTC4S: (cell type enriched, 186.2 nCPM)
- LY75 (lymphocyte antigen 75): (group enriched, 81.4 nCPM)
- LY86 (lymphocyte antigen 86): (cell type enriched, 762.5 nCPM)
- LY96: (cell type enhanced, 77.0 nCPM)
- LYL1: (cell type enhanced, 55.0 nCPM)
- LYN: (group enriched, 650.5 nCPM)
- LYVE1: (group enriched, 60.2 nCPM)
- M1AP: (cell type enhanced, 18.7 nCPM)
- MAF: (cell type enhanced, 651.7 nCPM)
- MAFB: (group enriched, 59.7 nCPM)
- MAML3: (cell type enhanced, 1930.8 nCPM)
- MAN2B1: (cell type enhanced, 89.9 nCPM)
- MANBA (mannosidase beta): (cell type enhanced, 545.0 nCPM)
- MAP3K14: (cell type enhanced, 141.2 nCPM)
- MAP4K1 (mitogen-activated protein kinase kinase kinase kinase 1): (group enriched, 22.0 nCPM)
- MAPKAPK3: (cell type enhanced, 34.6 nCPM)
- MARCHF3: (cell type enhanced, 575.6 nCPM)
- MARCO: (cell type enhanced, 12.9 nCPM)
- MBNL3: (cell type enhanced, 78.1 nCPM)
- MCF2L: (cell type enhanced, 449.8 nCPM)
- MCM5: (cell type enhanced, 22.8 nCPM)
- MEF2A: (group enriched, 3820.0 nCPM)
- MEF2C: (cell type enhanced, 3465.1 nCPM)
- MEP1A (meprin A subunit alpha): (group enriched, 7.9 nCPM)
- MERTK: (cell type enhanced, 478.3 nCPM)
- METTL27: (cell type enhanced, 12.1 nCPM)
- MFNG: (cell type enhanced, 16.1 nCPM)
- MGAT4A: (cell type enhanced, 1092.8 nCPM)
- MGME1 (mitochondrial genome maintenance exonuclease 1): (cell type enhanced, 51.2 nCPM)
- MGST2: (cell type enhanced, 158.6 nCPM)
- MICB: (cell type enhanced, 9.4 nCPM)
- MICOS10: (cell type enhanced, 445.8 nCPM)
- MILR1: (cell type enriched, 96.8 nCPM)
- MIS18BP1: (cell type enhanced, 387.0 nCPM)
- MKNK1: (cell type enhanced, 411.2 nCPM)
- MLKL: (group enriched, 32.7 nCPM)
- MLXIPL: (cell type enhanced, 118.2 nCPM)
- MMP14: (cell type enhanced, 25.9 nCPM)
- MMP24OS: (cell type enhanced, 112.5 nCPM)
- MMRN1: (group enriched, 74.5 nCPM)
- MNDA: (cell type enhanced, 159.8 nCPM)
- MOB1A: (cell type enhanced, 121.3 nCPM)
- MORC1: (group enriched, 72.4 nCPM)
- MOS (MOS proto-oncogene, serine/threonine kinase): (group enriched, 2.1 nCPM)
- MPEG1: (group enriched, 39.0 nCPM)
- MR1: (cell type enhanced, 50.4 nCPM)
- MRC1: (cell type enriched, 199.8 nCPM)
- MRC2: (cell type enhanced, 192.1 nCPM)
- MS4A14: (cell type enriched, 26.3 nCPM)
- MS4A4A: (cell type enriched, 72.2 nCPM)
- MS4A4E: (group enriched, 27.7 nCPM)
- MS4A6A: (cell type enriched, 223.6 nCPM)
- MS4A6E: (group enriched, 8.0 nCPM)
- MS4A7: (group enriched, 24.0 nCPM)
- MSLN: (cell type enriched, 6.8 nCPM)
- MSN: (cell type enhanced, 212.6 nCPM)
- MSR1 (macrophage scavenger receptor 1): (group enriched, 282.4 nCPM)
- MTHFD1L: (cell type enhanced, 838.8 nCPM)
- MTHFD2: (cell type enhanced, 47.7 nCPM)
- MUC22: (cell type enriched, 7.0 nCPM)
- MX2: (group enriched, 65.1 nCPM)
- MYBPC3: (cell type enhanced, 2.3 nCPM)
- MYBPH: (cell type enhanced, 1.9 nCPM)
- MYCL: (group enriched, 3.7 nCPM)
- MYD88: (cell type enhanced, 10.8 nCPM)
- MYEOV: (cell type enhanced, 1.5 nCPM)
- MYO15B: (cell type enhanced, 113.2 nCPM)
- MYO1A: (cell type enhanced, 1.4 nCPM)
- MYO1F (myosin IF): (group enriched, 374.7 nCPM)
- MYO7A: (group enriched, 20.5 nCPM)
- MYO9B: (cell type enhanced, 320.1 nCPM)
- MYOF: (cell type enhanced, 264.4 nCPM)
- NABP1 (nucleic acid binding protein 1): (group enriched, 115.3 nCPM)
- NAGA: (cell type enriched, 41.6 nCPM)
- NAIP: (cell type enriched, 35.5 nCPM)
- NAT1: (cell type enhanced, 5.7 nCPM)
- NAT2: (cell type enhanced, 1.2 nCPM)
- NCF1: (group enriched, 26.3 nCPM)
- NCF2: (group enriched, 40.2 nCPM)
- NCF4: (group enriched, 34.0 nCPM)
- NCK2: (cell type enhanced, 361.3 nCPM)
- NCKAP1L: (group enriched, 334.1 nCPM)
- NCMAP: (cell type enriched, 40.8 nCPM)
- NEK6 (NIMA related kinase 6): (cell type enhanced, 87.1 nCPM)
- NFAM1: (group enriched, 38.4 nCPM)
- NFATC1: (cell type enhanced, 40.7 nCPM)
- NFATC2: (cell type enhanced, 409.4 nCPM)
- NFKBID: (cell type enhanced, 34.3 nCPM)
- NFKBIE: (cell type enhanced, 7.5 nCPM)
- NINJ1: (cell type enhanced, 102.7 nCPM)
- NLRC4: (cell type enhanced, 36.6 nCPM)
- NLRP1: (group enriched, 239.0 nCPM)
- NLRP11 (NLR family pyrin domain containing 11): (cell type enhanced, 1.1 nCPM)
- NLRP3: (cell type enriched, 82.8 nCPM)
- NLRP4: (cell type enriched, 3.8 nCPM)
- NMI: (cell type enhanced, 29.9 nCPM)
- NOD1: (cell type enhanced, 71.5 nCPM)
- NPC2: (cell type enhanced, 107.1 nCPM)
- NPL: (cell type enhanced, 434.6 nCPM)
- NRIP1 (nuclear receptor interacting protein 1): (cell type enhanced, 824.9 nCPM)
- NUAK2: (cell type enhanced, 18.2 nCPM)
- OAS1: (cell type enhanced, 85.8 nCPM)
- OLFML2B: (group enriched, 30.4 nCPM)
- OLFML3: (group enriched, 65.0 nCPM)
- OLR1: (cell type enriched, 466.8 nCPM)
- OR3A2: (cell type enhanced, 55.8 nCPM)
- OR52K1: (cell type enriched, 8.2 nCPM)
- OR52N4: (cell type enhanced, 1.0 nCPM)
- OSBPL11: (cell type enhanced, 228.8 nCPM)
- OSCAR: (cell type enhanced, 23.9 nCPM)
- OSM: (group enriched, 1.9 nCPM)
- OSTF1: (cell type enhanced, 187.9 nCPM)
- OTOA: (cell type enhanced, 7.6 nCPM)
- OTUD1: (cell type enhanced, 34.7 nCPM)
- OTULINL: (cell type enriched, 377.1 nCPM)
- OXER1: (cell type enhanced, 5.2 nCPM)
- P2RX1 (purinergic receptor P2X 1): (group enriched, 14.2 nCPM)
- P2RX4: (cell type enhanced, 108.2 nCPM)
- P2RY12: (cell type enriched, 1814.1 nCPM)
- P2RY13 (purinergic receptor P2Y13): (cell type enriched, 300.1 nCPM)
- P2RY6 (pyrimidinergic receptor P2Y6): (cell type enriched, 79.6 nCPM)
- P3H2: (cell type enhanced, 389.4 nCPM)
- PABPC4: (cell type enhanced, 80.2 nCPM)
- PADI1 (peptidyl arginine deiminase 1): (cell type enhanced, 3.8 nCPM)
- PADI2: (cell type enhanced, 286.0 nCPM)
- PAG1: (cell type enhanced, 712.7 nCPM)
- PALD1: (cell type enhanced, 714.2 nCPM)
- PAQR5: (cell type enhanced, 73.2 nCPM)
- PARP14: (cell type enhanced, 314.3 nCPM)
- PARP4: (cell type enhanced, 170.8 nCPM)
- PARP9: (cell type enhanced, 85.7 nCPM)
- PARVG: (group enriched, 111.5 nCPM)
- PATL2: (cell type enhanced, 27.9 nCPM)
- PCDH12: (group enriched, 10.8 nCPM)
- PDCD1LG2: (cell type enhanced, 36.7 nCPM)
- PDGFB: (group enriched, 160.4 nCPM)
- PDPN: (group enriched, 31.6 nCPM)
- PEAK3: (cell type enhanced, 2.1 nCPM)
- PECAM1: (cell type enhanced, 140.9 nCPM)
- PELI1: (cell type enhanced, 534.7 nCPM)
- PGCKA1: (cell type enhanced, 145.0 nCPM)
- PGM5: (group enriched, 314.7 nCPM)
- PHETA2 (PH domain containing endocytic trafficking adaptor 2): (group enriched, 3.0 nCPM)
- PICALM: (cell type enhanced, 1716.4 nCPM)
- PIEZO1: (cell type enhanced, 60.8 nCPM)
- PIK3AP1: (group enriched, 313.6 nCPM)
- PIK3CD: (group enriched, 185.3 nCPM)
- PIK3CG: (group enriched, 97.0 nCPM)
- PIK3R5: (group enriched, 431.0 nCPM)
- PIK3R6 (phosphoinositide-3-kinase regulatory subunit 6): (group enriched, 51.3 nCPM)
- PILRA (paired immunoglobin like type 2 receptor alpha): (cell type enhanced, 204.2 nCPM)
- PLA2G15: (cell type enhanced, 76.3 nCPM)
- PLA2G4A: (group enriched, 388.1 nCPM)
- PLA2G7: (cell type enhanced, 43.1 nCPM)
- PLAG1: (cell type enhanced, 142.6 nCPM)
- PLAT: (group enriched, 78.9 nCPM)
- PLAU (plasminogen activator, urokinase): (group enriched, 13.3 nCPM)
- PLAUR: (cell type enhanced, 39.5 nCPM)
- PLB1: (cell type enhanced, 78.5 nCPM)
- PLBD1: (group enriched, 32.5 nCPM)
- PLCB2: (cell type enhanced, 125.3 nCPM)
- PLCG2: (group enriched, 427.3 nCPM)
- PLD1: (group enriched, 329.2 nCPM)
- PLD4: (cell type enriched, 150.2 nCPM)
- PLEK: (group enriched, 140.2 nCPM)
- PLEKHF2: (cell type enhanced, 49.7 nCPM)
- PLEKHO1: (cell type enhanced, 169.7 nCPM)
- PLK3: (cell type enhanced, 27.5 nCPM)
- PLSCR1: (cell type enhanced, 138.4 nCPM)
- PLVAP: (group enriched, 36.8 nCPM)
- PLXDC2: (group enriched, 9410.5 nCPM)
- PMFBP1: (cell type enhanced, 13.3 nCPM)
- POLD4: (cell type enhanced, 70.1 nCPM)
- POPDC1: (cell type enhanced, 25.0 nCPM)
- POU2F2: (cell type enhanced, 157.2 nCPM)
- PPARD: (cell type enhanced, 227.5 nCPM)
- PPM1M: (cell type enhanced, 24.6 nCPM)
- PPP1R18: (cell type enhanced, 50.8 nCPM)
- PPP1R3G: (cell type enhanced, 3.0 nCPM)
- PRAM1: (cell type enriched, 134.8 nCPM)
- PRDM1: (cell type enhanced, 80.2 nCPM)
- PRDM11 (PR/SET domain 11): (cell type enriched, 349.3 nCPM)
- PREX1: (cell type enhanced, 683.9 nCPM)
- PRICKLE3: (cell type enhanced, 7.7 nCPM)
- PRKCD: (cell type enhanced, 122.1 nCPM)
- PROCR: (cell type enhanced, 51.7 nCPM)
- PROX2: (cell type enhanced, 11.0 nCPM)
- PRR11 (proline rich 11): (cell type enhanced, 13.8 nCPM)
- PRR15: (cell type enriched, 4.0 nCPM)
- PRRG4: (cell type enhanced, 29.2 nCPM)
- PSMA1: (cell type enhanced, 468.3 nCPM)
- PSTPIP2: (cell type enhanced, 41.1 nCPM)
- PTAFR: (cell type enriched, 142.7 nCPM)
- PTCRA: (cell type enhanced, 2.1 nCPM)
- PTER: (group enriched, 29.9 nCPM)
- PTGIR: (cell type enhanced, 5.1 nCPM)
- PTGS1: (cell type enriched, 109.6 nCPM)
- PTPN18: (cell type enhanced, 120.0 nCPM)
- PTPN6: (cell type enhanced, 27.4 nCPM)
- PTPRC: (group enriched, 1145.9 nCPM)
- PTPRE: (cell type enhanced, 787.1 nCPM)
- PTPRJ (protein tyrosine phosphatase receptor type J): (cell type enhanced, 1249.8 nCPM)
- PYCARD: (group enriched, 49.0 nCPM)
- PYGL: (cell type enhanced, 75.8 nCPM)
- RAB20: (cell type enhanced, 66.9 nCPM)
- RAB29: (cell type enhanced, 54.4 nCPM)
- RAB31: (cell type enhanced, 430.5 nCPM)
- RAB32: (cell type enhanced, 77.6 nCPM)
- RAB38: (cell type enhanced, 15.5 nCPM)
- RAB39A: (cell type enhanced, 100.0 nCPM)
- RAB3IL1: (cell type enhanced, 19.2 nCPM)
- RAB42 (RAB42, member RAS oncogene family): (cell type enhanced, 1.8 nCPM)
- RAD51B: (cell type enhanced, 800.9 nCPM)
- RAP1A: (cell type enhanced, 669.0 nCPM)
- RAPGEF1: (cell type enhanced, 699.4 nCPM)
- RASA3: (cell type enhanced, 192.2 nCPM)
- RASA4 (RAS p21 protein activator 4): (cell type enhanced, 14.3 nCPM)
- RASAL3: (group enriched, 70.8 nCPM)
- RASGEF1C: (cell type enriched, 843.1 nCPM)
- RASGRP4: (group enriched, 17.1 nCPM)
- RASSF10: (group enriched, 3.8 nCPM)
- RASSF2: (group enriched, 96.6 nCPM)
- RASSF3 (Ras association domain family member 3): (group enriched, 180.0 nCPM)
- RASSF8: (cell type enhanced, 706.5 nCPM)
- RBM47: (group enriched, 589.3 nCPM)
- RCBTB2: (cell type enhanced, 208.2 nCPM)
- RCC2: (cell type enhanced, 109.7 nCPM)
- RCN3 (reticulocalbin 3): (group enriched, 21.7 nCPM)
- RCSD1: (cell type enhanced, 482.3 nCPM)
- REEP4: (cell type enhanced, 29.3 nCPM)
- REL: (cell type enhanced, 241.5 nCPM)
- RENBP: (cell type enhanced, 22.2 nCPM)
- RFC2: (cell type enhanced, 23.9 nCPM)
- RGL3: (cell type enhanced, 46.1 nCPM)
- RGS1: (cell type enriched, 235.0 nCPM)
- RGS10: (cell type enriched, 404.8 nCPM)
- RGS18: (cell type enriched, 100.2 nCPM)
- RGS19: (group enriched, 74.2 nCPM)
- RHBDF2: (cell type enriched, 386.7 nCPM)
- RHOG: (cell type enhanced, 40.9 nCPM)
- RHOQ: (cell type enhanced, 244.9 nCPM)
- RIN3 (Ras and Rab interactor 3): (group enriched, 588.4 nCPM)
- RIPK3: (group enriched, 5.6 nCPM)
- RNASE2: (cell type enriched, 3.3 nCPM)
- RNASE6: (cell type enriched, 35.0 nCPM)
- RNASET2: (cell type enriched, 234.1 nCPM)
- RNF125: (cell type enhanced, 110.5 nCPM)
- RNF135: (cell type enhanced, 63.8 nCPM)
- RNF166: (group enriched, 79.8 nCPM)
- RNF19B (ring finger protein 19B): (cell type enhanced, 67.0 nCPM)
- RNF213: (cell type enhanced, 373.0 nCPM)
- RPGRIP1: (group enriched, 11.9 nCPM)
- RPS6KA1 (ribosomal protein S6 kinase A1): (cell type enhanced, 100.2 nCPM)
- RREB1: (cell type enhanced, 389.6 nCPM)
- RTTN: (cell type enhanced, 849.8 nCPM)
- RUBCNL: (group enriched, 318.5 nCPM)
- RUMY1: (group enriched, 5.1 nCPM)
- RUMY2: (cell type enhanced, 1.8 nCPM)
- RUNX1: (group enriched, 1198.3 nCPM)
- RUNX2: (cell type enhanced, 573.2 nCPM)
- RYR1: (cell type enhanced, 353.0 nCPM)
- S100A11: (group enriched, 104.7 nCPM)
- S100Z: (cell type enriched, 257.6 nCPM)
- SALL1: (cell type enhanced, 94.8 nCPM)
- SAMD9: (cell type enhanced, 47.6 nCPM)
- SAMD9L: (cell type enhanced, 128.4 nCPM)
- SAMHD1: (cell type enhanced, 224.0 nCPM)
- SAMSN1: (group enriched, 770.3 nCPM)
- SAP25: (cell type enhanced, 40.7 nCPM)
- SASH3: (group enriched, 51.7 nCPM)
- SAT1: (cell type enhanced, 732.5 nCPM)
- SCAMP2: (cell type enhanced, 122.8 nCPM)
- SCIN: (group enriched, 213.2 nCPM)
- SELPLG: (group enriched, 162.9 nCPM)
- SEMA4D: (group enriched, 286.4 nCPM)
- SERPINA1: (group enriched, 14.8 nCPM)
- SERPINB1: (group enriched, 50.1 nCPM)
- SERPINB9: (cell type enhanced, 350.5 nCPM)
- SERPINE1: (group enriched, 99.2 nCPM)
- SFMBT2: (cell type enriched, 3486.3 nCPM)
- SFT2D2: (cell type enhanced, 104.6 nCPM)
- SH2B3: (cell type enhanced, 193.8 nCPM)
- SH3BP1: (group enriched, 45.0 nCPM)
- SH3BP2: (group enriched, 71.0 nCPM)
- SH3KBP1: (cell type enhanced, 832.2 nCPM)
- SH3RF3: (cell type enhanced, 834.1 nCPM)
- SH3TC1: (cell type enriched, 142.6 nCPM)
- SHISAL2A: (group enriched, 30.9 nCPM)
- SHMT1: (cell type enhanced, 47.8 nCPM)
- SIGLEC1: (cell type enhanced, 22.1 nCPM)
- SIGLEC10: (cell type enriched, 69.5 nCPM)
- SIGLEC11: (cell type enriched, 34.9 nCPM)
- SIGLEC12: (cell type enhanced, 1.4 nCPM)
- SIGLEC16: (group enriched, 5.3 nCPM)
- SIGLEC7: (group enriched, 5.2 nCPM)
- SIGLEC8: (cell type enriched, 66.2 nCPM)
- SIGLEC9: (group enriched, 27.6 nCPM)
- SINHCAF: (cell type enhanced, 75.9 nCPM)
- SIPA1: (group enriched, 52.8 nCPM)
- SIRPB2: (cell type enriched, 62.1 nCPM)
- SKAP2: (cell type enhanced, 705.9 nCPM)
- SKIL: (cell type enhanced, 307.0 nCPM)
- SLA: (group enriched, 148.2 nCPM)
- SLC11A1: (group enriched, 62.7 nCPM)
- SLC15A2: (cell type enhanced, 190.6 nCPM)
- SLC15A3: (cell type enhanced, 47.0 nCPM)
- SLC16A3: (cell type enhanced, 45.2 nCPM)
- SLC16A5: (cell type enhanced, 7.9 nCPM)
- SLC17A9: (group enriched, 22.4 nCPM)
- SLC18A1: (cell type enriched, 6.5 nCPM)
- SLC1A3: (cell type enhanced, 1971.9 nCPM)
- SLC1A5 (solute carrier family 1 member 5): (cell type enhanced, 30.1 nCPM)
- SLC25A37: (cell type enhanced, 358.3 nCPM)
- SLC29A3: (cell type enriched, 95.3 nCPM)
- SLC2A5: (cell type enriched, 213.3 nCPM)
- SLC2A9: (cell type enhanced, 129.3 nCPM)
- SLC37A2: (cell type enriched, 54.5 nCPM)
- SLC40A1: (cell type enhanced, 73.7 nCPM)
- SLC4A1: (cell type enhanced, 1.8 nCPM)
- SLC4A7: (cell type enhanced, 787.9 nCPM)
- SLC67A1: (cell type enhanced, 11.9 nCPM)
- SLC7A7: (group enriched, 102.4 nCPM)
- SLC9A9: (cell type enhanced, 1938.9 nCPM)
- SLCO2B1: (group enriched, 847.1 nCPM)
- SLFN11: (cell type enhanced, 44.3 nCPM)
- SLFN12: (cell type enhanced, 27.3 nCPM)
- SMAP2 (small ArfGAP2): (cell type enhanced, 751.8 nCPM)
- SMIM35: (cell type enriched, 122.0 nCPM)
- SMLR1: (cell type enhanced, 1.1 nCPM)
- SMURF2: (cell type enhanced, 431.6 nCPM)
- SNX18: (cell type enhanced, 152.8 nCPM)
- SNX20: (group enriched, 9.3 nCPM)
- SNX29: (cell type enhanced, 908.4 nCPM)
- SOAT1: (cell type enhanced, 178.6 nCPM)
- SOCS6: (cell type enriched, 633.7 nCPM)
- SORL1: (cell type enriched, 2426.7 nCPM)
- SOWAHD: (cell type enriched, 6.5 nCPM)
- SP100: (cell type enhanced, 479.8 nCPM)
- SP110: (cell type enhanced, 212.3 nCPM)
- SP140: (group enriched, 141.9 nCPM)
- SP140L: (cell type enhanced, 97.3 nCPM)
- SPI1: (cell type enhanced, 118.3 nCPM)
- SPINT1: (cell type enhanced, 6.8 nCPM)
- SPMIP4 (sperm microtubule inner protein 4): (cell type enhanced, 25.4 nCPM)
- SPNS2: (cell type enhanced, 174.8 nCPM)
- SPNS3: (group enriched, 29.2 nCPM)
- SPP1: (group enriched, 1317.0 nCPM)
- SPRED1: (cell type enhanced, 907.8 nCPM)
- SPTLC2: (cell type enhanced, 324.7 nCPM)
- SPTLC3: (group enriched, 139.0 nCPM)
- SQOR: (group enriched, 53.3 nCPM)
- SRD5A2: (group enriched, 1.2 nCPM)
- SRGAP2: (cell type enriched, 2914.3 nCPM)
- SRGAP2B: (cell type enriched, 513.5 nCPM)
- SRGAP2C: (cell type enriched, 2.9 nCPM)
- SRGN: (group enriched, 501.2 nCPM)
- SSH1: (cell type enhanced, 291.9 nCPM)
- ST6GAL1 (ST6 beta-galactoside alpha-2,6-sialyltransferase 1): (cell type enhanced, 2589.3 nCPM)
- ST6GALNAC3: (cell type enhanced, 2902.8 nCPM)
- ST8SIA4 (ST8 alpha-N-acetyl-neuraminide alpha-2,8-sialyltransferase 4): (cell type enhanced, 415.1 nCPM)
- STAB1: (cell type enriched, 88.0 nCPM)
- STAT5A: (cell type enhanced, 35.7 nCPM)
- STAT6: (cell type enhanced, 85.5 nCPM)
- STEAP1B (STEAP family member 1B): (group enriched, 169.6 nCPM)
- STEAP3: (cell type enhanced, 30.6 nCPM)
- STING1: (group enriched, 37.4 nCPM)
- STK10: (cell type enhanced, 173.1 nCPM)
- STK17A: (group enriched, 179.4 nCPM)
- STK32B: (cell type enhanced, 199.2 nCPM)
- STK4: (group enriched, 321.7 nCPM)
- STPG4: (cell type enhanced, 17.0 nCPM)
- STX11: (group enriched, 16.9 nCPM)
- STX7 (syntaxin 7): (cell type enhanced, 569.5 nCPM)
- STXBP2: (group enriched, 20.7 nCPM)
- STYXL2: (cell type enriched, 19.4 nCPM)
- SUCLG2: (cell type enhanced, 358.3 nCPM)
- SUCNR1: (cell type enriched, 40.2 nCPM)
- SUSD3: (cell type enriched, 126.7 nCPM)
- SUSD6: (cell type enhanced, 549.1 nCPM)
- SWAP70: (cell type enhanced, 299.4 nCPM)
- SYK: (cell type enriched, 863.3 nCPM)
- SYNDIG1: (cell type enriched, 2747.7 nCPM)
- SYNGR2: (group enriched, 43.3 nCPM)
- SYT6 (synaptotagmin 6): (cell type enhanced, 151.0 nCPM)
- SYTL3: (group enriched, 175.7 nCPM)
- TAB2: (cell type enhanced, 782.0 nCPM)
- TAGAP: (group enriched, 47.8 nCPM)
- TAL1: (cell type enriched, 184.2 nCPM)
- TASL: (cell type enriched, 43.5 nCPM)
- TBC1D12: (cell type enhanced, 408.5 nCPM)
- TBC1D22A: (cell type enhanced, 1104.2 nCPM)
- TBC1D9: (cell type enhanced, 369.8 nCPM)
- TBX19: (cell type enhanced, 27.6 nCPM)
- TBXAS1: (cell type enriched, 1339.0 nCPM)
- TCIRG1: (group enriched, 25.6 nCPM)
- TEP1: (cell type enhanced, 70.5 nCPM)
- TEX14: (cell type enhanced, 32.3 nCPM)
- TFEB: (cell type enhanced, 101.2 nCPM)
- TFEC: (cell type enriched, 315.3 nCPM)
- TGFB1: (group enriched, 197.4 nCPM)
- TGFBI: (group enriched, 16.3 nCPM)
- TGFBR1: (cell type enhanced, 557.5 nCPM)
- TGFBR2 (transforming growth factor beta receptor 2): (group enriched, 646.8 nCPM)
- TGIF2 (TGFB induced factor homeobox 2): (cell type enhanced, 85.8 nCPM)
- THEMIS2: (cell type enhanced, 37.8 nCPM)
- TIGD4: (cell type enhanced, 49.7 nCPM)
- TIMD4: (cell type enhanced, 5.4 nCPM)
- TLDC2: (cell type enhanced, 5.3 nCPM)
- TLE3: (cell type enhanced, 91.2 nCPM)
- TLR1: (cell type enriched, 250.0 nCPM)
- TLR10 (toll like receptor 10): (cell type enriched, 104.3 nCPM)
- TLR2: (cell type enriched, 299.3 nCPM)
- TLR3: (cell type enhanced, 37.6 nCPM)
- TLR4: (cell type enhanced, 1.0 nCPM)
- TLR5: (cell type enriched, 95.9 nCPM)
- TLR7: (cell type enriched, 75.2 nCPM)
- TLR8: (group enriched, 4.4 nCPM)
- TM6SF1: (cell type enhanced, 277.5 nCPM)
- TMC6: (cell type enhanced, 83.5 nCPM)
- TMC8: (group enriched, 106.2 nCPM)
- TMCC3: (group enriched, 246.4 nCPM)
- TMEM102: (cell type enhanced, 1.4 nCPM)
- TMEM106A: (cell type enriched, 87.3 nCPM)
- TMEM119: (cell type enriched, 64.9 nCPM)
- TMEM150B: (cell type enhanced, 2.0 nCPM)
- TMEM154: (group enriched, 72.7 nCPM)
- TMEM156 (transmembrane protein 156): (cell type enriched, 475.3 nCPM)
- TMEM176B: (cell type enhanced, 50.2 nCPM)
- TMEM236: (cell type enriched, 9.0 nCPM)
- TMEM255B (transmembrane protein 255B): (cell type enhanced, 32.0 nCPM)
- TMEM273: (cell type enhanced, 78.6 nCPM)
- TMEM37 (transmembrane protein 37): (cell type enhanced, 2.6 nCPM)
- TMEM51: (cell type enhanced, 103.4 nCPM)
- TMEM52B: (cell type enriched, 23.5 nCPM)
- TMEM86A: (cell type enriched, 14.8 nCPM)
- TMIGD2: (group enriched, 19.0 nCPM)
- TMIGD3: (cell type enriched, 181.1 nCPM)
- TMPRSS4: (cell type enriched, 6.5 nCPM)
- TNF: (group enriched, 11.6 nCPM)
- TNFAIP2 (TNF alpha induced protein 2): (cell type enhanced, 87.4 nCPM)
- TNFRSF10A: (group enriched, 19.2 nCPM)
- TNFRSF10B: (cell type enhanced, 95.7 nCPM)
- TNFRSF10D: (cell type enhanced, 53.2 nCPM)
- TNFRSF11A: (cell type enhanced, 61.8 nCPM)
- TNFRSF12A: (cell type enhanced, 10.9 nCPM)
- TNFRSF13C: (cell type enriched, 72.8 nCPM)
- TNFRSF1A: (cell type enhanced, 98.7 nCPM)
- TNFRSF1B: (cell type enhanced, 150.7 nCPM)
- TNFSF13: (cell type enhanced, 18.8 nCPM)
- TNFSF15: (cell type enhanced, 2.6 nCPM)
- TNFSF8: (group enriched, 50.5 nCPM)
- TNNI2: (group enriched, 3.3 nCPM)
- TNS3: (cell type enhanced, 440.5 nCPM)
- TOMM20L: (cell type enhanced, 1.6 nCPM)
- TOR4A: (group enriched, 8.3 nCPM)
- TP53INP1: (cell type enhanced, 51.4 nCPM)
- TRAF3IP3: (group enriched, 162.7 nCPM)
- TREM2: (cell type enriched, 127.5 nCPM)
- TREML1: (cell type enriched, 32.8 nCPM)
- TRIB1: (cell type enhanced, 30.4 nCPM)
- TRIM22: (cell type enhanced, 230.8 nCPM)
- TRIM34: (cell type enhanced, 34.6 nCPM)
- TRIM38: (cell type enhanced, 172.8 nCPM)
- TRIM5: (cell type enhanced, 74.2 nCPM)
- TRIM50: (cell type enhanced, 1.5 nCPM)
- TRIM56: (cell type enhanced, 73.5 nCPM)
- TRMT1: (cell type enhanced, 83.3 nCPM)
- TRPM2: (cell type enhanced, 249.7 nCPM)
- TRPV2: (cell type enhanced, 20.1 nCPM)
- TSPAN14: (cell type enhanced, 208.3 nCPM)
- TTC7A: (cell type enhanced, 409.5 nCPM)
- TUBB8: (cell type enhanced, 9.6 nCPM)
- TWIST2: (cell type enhanced, 34.9 nCPM)
- TYMP: (group enriched, 40.7 nCPM)
- TYROBP: (group enriched, 253.3 nCPM)
- UBA7: (cell type enhanced, 45.7 nCPM)
- UCP2: (cell type enhanced, 33.3 nCPM)
- UGCG: (cell type enhanced, 257.4 nCPM)
- UHRF1: (cell type enhanced, 11.1 nCPM)
- UNC13D: (cell type enhanced, 26.1 nCPM)
- UNC93B1 (unc-93B1 regulator of TLR signaling): (cell type enhanced, 92.3 nCPM)
- UPK3A: (cell type enhanced, 1.6 nCPM)
- USP53: (cell type enhanced, 803.6 nCPM)
- USP6: (cell type enhanced, 14.6 nCPM)
- USP6NL (USP6 N-terminal like): (cell type enhanced, 540.6 nCPM)
- VASH1: (cell type enhanced, 267.6 nCPM)
- VAV1: (group enriched, 218.1 nCPM)
- VENTX: (cell type enriched, 9.3 nCPM)
- VMO1: (cell type enhanced, 6.3 nCPM)
- VNN1: (group enriched, 5.0 nCPM)
- VNN2: (group enriched, 7.1 nCPM)
- VSIG4: (cell type enriched, 52.9 nCPM)
- VSIR (V-set immunoregulatory receptor): (cell type enhanced, 282.0 nCPM)
- WAS: (group enriched, 46.2 nCPM)
- WASF2: (cell type enhanced, 421.6 nCPM)
- WASHC4: (cell type enhanced, 392.2 nCPM)
- WDFY4: (group enriched, 546.4 nCPM)
- WDR81: (cell type enhanced, 38.3 nCPM)
- WIPF1: (cell type enhanced, 424.4 nCPM)
- WNT2B: (cell type enhanced, 182.0 nCPM)
- WNT5A: (cell type enhanced, 49.4 nCPM)
- XAF1: (cell type enhanced, 177.3 nCPM)
- ZC3H12D: (cell type enhanced, 16.1 nCPM)
- ZC3HAV1: (cell type enhanced, 173.5 nCPM)
- ZFP36: (cell type enhanced, 134.0 nCPM)
- ZFP36L1: (cell type enhanced, 817.1 nCPM)
- ZFP36L2: (cell type enhanced, 826.6 nCPM)
- ZFP57: (group enriched, 1.6 nCPM)
- ZMYND15: (group enriched, 16.1 nCPM)
- ZNF124: (cell type enhanced, 140.3 nCPM)
- ZNF217: (cell type enhanced, 85.3 nCPM)
- ZNF267: (cell type enhanced, 71.1 nCPM)
- ZNF331 (zinc finger protein 331): (group enriched, 132.9 nCPM)
- ZNF467: (cell type enhanced, 23.1 nCPM)
- ZNF556: (group enriched, 7.4 nCPM)
- ZNF691: (cell type enhanced, 26.5 nCPM)
- ZNF710: (cell type enriched, 675.1 nCPM)
- ZNF846: (cell type enhanced, 209.9 nCPM)
- ZNF888: (cell type enhanced, 11.4 nCPM)
- ZNF90: (cell type enhanced, 21.3 nCPM)
- ZNRF2: (cell type enhanced, 478.2 nCPM)
